Disease: periventricular nodular heterotopia 6
Species: Mus musculus
Database: Alliance of Genome Resources disease annotations
Description: A periventricular nodular heterotopia that has material basis in heterozygous mutation in the ERMARD gene on chromosome 6q27.
Identifier: DOID:0061269
Synonyms: PVNH6
Parent terms: is a periventricular nodular heterotopia; is a autosomal dominant disease
Evidence codes: IEA electronic annotation

Associated genes (3):
- Ermard (ER membrane associated RNA degradation): implicated via orthology, IEA based on ERMARD (Hsa)
- Ermardl1 (ER membrane associated RNA degradation like 1): implicated via orthology, IEA based on ERMARD (Hsa)
- Ermardl2 (ER membrane associated RNA degradation like 2): implicated via orthology, IEA based on ERMARD (Hsa)
